16407838-Table1
Homo sapiens, Harmonizome dataset GeneSigDB Published Gene Signatures

Study: PMID:16407838
Link: http://genesigdb.org/genesigdb/signaturedetail.jsp?signatureId=16407838-Table1
Set type: PubMedID
Association: gene-PubMedID associations by PubMedID of publication reporting gene signature
Measurement: association by data aggregation

Genes (22):
PLK4, CENPF, ATXN1, ULBP2, ZNF252P, DTYMK, FRS2, SPAG5, HSPD1, OAS1, ASPM, MNS1, JMY, COL1A1, WDR20, LY96, BIRC5, ECT2, IFI44L, COL27A1, CLN6, SPHK1
